# filopodium (GO:0030175)

Organism: Drosophila melanogaster
Source: FlyEnrichr library GO Cellular Component 2018
Set type: genes annotated to a Gene Ontology cellular component

Genes (11):
- Dnali1 (Dynein axonemal light intermediate chain 1)
- ena (enabled)
- kra (krasavietz)
- Mipp1 (Multiple inositol polyphosphate phosphatase 1)
- Myo10A (Myosin 10A)
- Nrg (Neuroglian)
- pico (pico)
- shg (shotgun)
- shot (short stop)
- Vrp1 (Verprolin 1)
- wkd (whacked)
